Organism: Rattus norvegicus
Source: Gene Ontology annotations
Aspect: biological process
Evidence codes: IEA electronic annotation; ISO sequence orthology

Genes annotated directly (2):
- Sar1b (secretion associated, Ras related GTPase 1B): involved in, IEA; ISO
- Surf4 (surfeit 4): involved in, ISO

Further genes annotated to more specific terms (13):
- Abcb1a (ATP binding cassette subfamily B member 1A)
- Abcb1b (ATP-binding cassette, sub-family B member 1B)
- Abcc4 (ATP binding cassette subfamily C member 4)
- Agt (angiotensinogen)
- Fzd4 (frizzled class receptor 4)
- Inhba (inhibin subunit beta A)
- Kcnq1 (potassium voltage-gated channel subfamily Q member 1)
- Lep (leptin)
- Nos2 (nitric oxide synthase 2)
- Pomc (proopiomelanocortin)
- Ptgs2 (prostaglandin-endoperoxide synthase 2)
- Selenom (selenoprotein M)
- Wnk4 (WNK lysine deficient protein kinase 4)

GO term: lipid export from cell
The directed movement of a lipid from a cell, into the extracellular region.
Identifier: GO:0140353
Parent terms: is a lipid transport; is a export from cell
Child terms with annotated genes: prostaglandin secretion (4); steroid hormone secretion (9)
